negative regulation of lymphoid progenitor cell differentiation
Rattus norvegicus, Gene Ontology annotations

Any process that stops, prevents or reduces the frequency, rate or extent of lymphoid progenitor cell differentiation.

Identifier: GO:1905457
Synonyms: down regulation of lymphoid progenitor cell differentiation; down-regulation of lymphoid progenitor cell differentiation; downregulation of lymphoid progenitor cell differentiation
Parent terms: is a negative regulation of hematopoietic progenitor cell differentiation; is a regulation of lymphoid progenitor cell differentiation
Regulates: negatively regulates lymphoid progenitor cell differentiation
Child terms with annotated genes: negative regulation of pro-B cell differentiation (3)
Aspect: biological process
Evidence codes: ISO sequence orthology

Genes annotated directly (1):
- Pcid2 (PCI domain containing 2): involved in, ISO

Further genes annotated to more specific terms (3):
Hes1 Hes5 Notch1
